negative regulation of low-density lipoprotein particle clearance
Bos taurus, Gene Ontology annotations

Any process that decreases the rate, frequency or extent of low-density lipoprotein particle clearance. Low-density lipoprotein particle clearance is the process in which a low-density lipoprotein particle is removed from the blood via receptor-mediated endocytosis and its constituent parts degraded.

Identifier: GO:0010989
Parent terms: is a negative regulation of lipoprotein particle clearance; is a regulation of low-density lipoprotein particle clearance
Regulates: negatively regulates low-density lipoprotein particle clearance
Aspect: biological process
Evidence codes: IBA biological aspect of ancestor; IEA electronic annotation

Genes annotated directly (4):
- APOC3 (apolipoprotein C3): involved in, IBA
- IL19 (interleukin 19): involved in, IEA
- LDLR (low density lipoprotein receptor): involved in, IEA
- MYLIP (myosin regulatory light chain interacting protein): involved in, IEA
